# choline dehydrogenase activity (GO:0008812)

Organism: Homo sapiens
Source: miEAA, GO Annotations indirect mature

microRNAs (20):
hsa-miR-3135b, hsa-miR-4430, hsa-miR-377-5p, hsa-miR-339-5p, hsa-miR-10a-5p, hsa-miR-5692a, hsa-miR-5698, hsa-miR-504-3p, hsa-miR-192-5p, hsa-miR-4775, hsa-miR-500b-3p, hsa-miR-6499-3p, hsa-miR-10b-5p, hsa-miR-143-5p, hsa-miR-193b-3p, hsa-miR-6823-5p, hsa-miR-129-5p, hsa-miR-3652, hsa-miR-590-3p, hsa-miR-122-5p
